Organism: Canis lupus familiaris
Source: Gene Ontology annotations
Aspect: biological process
Evidence codes: IBA biological aspect of ancestor

Genes annotated directly (1):
- INVS (inversin): involved in, IBA

GO term: protein localization to ciliary inversin compartment
A process in which a protein is transported to, or maintained in, a location within a ciliary inversin compartment.
Identifier: GO:1904108
Synonyms: protein localisation in ciliary inversin compartment; protein localisation to ciliary inversin compartment; protein localization in ciliary inversin compartment
Parent terms: is a protein localization to cilium
